Organism: Homo sapiens
Source: miEAA, NPInter mature

microRNAs (6):
hsa-miR-1911-3p, hsa-miR-34b-3p, hsa-miR-4255, hsa-miR-449c-3p, hsa-miR-520g-3p, hsa-miR-520h

microRNA set: GALK2
